Organism: Homo sapiens
Source: Probes & Drugs

Targets (16):
- TSHR (thyroid stimulating hormone receptor): biochemical pActivity 4.4
- NFKB1 (nuclear factor kappa B subunit 1): biochemical pActivity 7.75
- CYP2C19 (cytochrome P450 family 2 subfamily C member 19): biochemical pActivity 5.8
- FTL (ferritin light chain): biochemical pActivity 4.45
- CYP1A2 (cytochrome P450 family 1 subfamily A member 2): biochemical pActivity 4.6
- CYP2C9 (cytochrome P450 family 2 subfamily C member 9): biochemical pActivity 4.4
- RORC (RAR related orphan receptor C): biochemical pActivity 4.55
- CHRM1 (cholinergic receptor muscarinic 1): biochemical pActivity 4.75
- CYP3A4 (cytochrome P450 family 3 subfamily A member 4): biochemical pActivity 5.3
- CNR2 (cannabinoid receptor 2): biochemical pActivity 6.36
- BLM (BLM RecQ like helicase): biochemical pActivity 4.35
- PKM (pyruvate kinase M1/2): biochemical pActivity 8.1
- KMT2A (lysine methyltransferase 2A): biochemical pActivity 4.8
- GMNN (geminin DNA replication inhibitor): biochemical pActivity 4.85
- PMP22 (peripheral myelin protein 22): biochemical pActivity 4.12
- MEN1 (menin 1): biochemical pActivity 4.8

Compound: BML-190
